Set: SPRR1B
Species: Homo sapiens
Database: Harmonizome dataset MSigDB Cancer Gene Co-expression Modules
Description: small proline-rich protein 1B.  (NCBI Entrez Gene Database, 6699)
Link: http://www.broadinstitute.org/gsea/msigdb/cards/GNF2_SPRR1B
Set type: co-expressed gene
Association: gene-gene associations by co-expression of genes across collections of microarray samples
Measurement: gene expression by microarray or RNA-seq

Genes (25):
PKP1 SPRR1B SERPINB13 TGM1 TGM3 SPRR2C KRT16 LY6D SPRR2A KRT13 RHCG S100A7 SPRR1A KRT4 EVPL CRCT1 CSTB SPINK5 CRNN PITX1 PPL IL1RN CSTA RIEG2 SPRR3
